Organism: Homo sapiens
Source: Probes & Drugs

Targets (156):
- AAK1: biochemical pActivity 6.5
- ABL1 (ABL proto-oncogene 1, non-receptor tyrosine kinase): biochemical pActivity 5.54
- ABL2: biochemical pActivity 5.16
- ALK: biochemical pActivity 5.57
- AURKB: biochemical pActivity 5.7
- AURKC: biochemical pActivity 6.52
- AXL: biochemical pActivity 6.96
- BLK: biochemical pActivity 5.72
- BMP2K: biochemical pActivity 7.33
- BMPR2: biochemical pActivity 5.21
- CAMK1: biochemical pActivity 5.68
- CAMK1D: biochemical pActivity 5.82
- CAMK2A: biochemical pActivity 5.47
- CAMK2D: biochemical pActivity 5.54
- CAMK2G: biochemical pActivity 5.7
- CAMKK1: biochemical pActivity 7.19
- CAMKK2: biochemical pActivity 7.14
- CASK: biochemical pActivity 5.77
- CDK14: biochemical pActivity 5.89
- CDK15: biochemical pActivity 6.29
- CDK16: biochemical pActivity 5.96
- CDK17: biochemical pActivity 6.06
- CDK18: biochemical pActivity 5.82
- CDK2 (cyclin dependent kinase 2): biochemical pActivity 4.38
- CDK4: biochemical pActivity 6.01
- CDK7: biochemical pActivity 6.89
- CDK9: biochemical pActivity 5.75
- CDKL2: biochemical pActivity 5.62
- CILK1: biochemical pActivity 6.4
- CLK1: biochemical pActivity 6.14
- CLK2: biochemical pActivity 6.39
- CLK3: biochemical pActivity 5.44
- CSF1R: biochemical pActivity 6.16
- CSNK1D: biochemical pActivity 5.38
- CSNK1E: biochemical pActivity 6.07
- CSNK2A2: biochemical pActivity 5.25
- DCLK1: biochemical pActivity 5.85
- DCLK2: biochemical pActivity 6.0
- DCLK3: biochemical pActivity 5.35
- DDR1: biochemical pActivity 7.16
- DDR2 (discoidin domain receptor tyrosine kinase 2): biochemical pActivity 5.12
- EGFR: biochemical pActivity 5.42
- EIF2AK4: biochemical pActivity 5.47
- EPHA8 (EPH receptor A8): biochemical pActivity 5.41
- EPHB6: biochemical pActivity 5.54
- FGFR1: biochemical pActivity 5.52
- FGFR2: biochemical pActivity 5.28
- FGFR3: biochemical pActivity 5.28
- FGR: biochemical pActivity 5.72
- FLT3: biochemical pActivity 6.6
- FLT4: biochemical pActivity 5.85
- GAK: biochemical pActivity 5.89
- GRK1: biochemical pActivity 5.96
- GRK4: biochemical pActivity 6.38
- GRK7: biochemical pActivity 7.21
- HIPK1: biochemical pActivity 7.02
- HIPK2 (homeodomain interacting protein kinase 2): biochemical pActivity 6.96
- HIPK3: biochemical pActivity 7.1
- HIPK4: biochemical pActivity 6.44
- HUNK: biochemical pActivity 5.85
- IKBKE: biochemical pActivity 6.16
- INSR: biochemical pActivity 5.64
- INSRR: biochemical pActivity 5.46
- IRAK1: biochemical pActivity 5.8
- IRAK3: biochemical pActivity 6.21
- IRAK4: biochemical pActivity 5.6
- JAK1: biochemical pActivity 5.57
- JAK2: biochemical pActivity 6.37
- JAK3: biochemical pActivity 6.33
- KDR: biochemical pActivity 6.06
- KIT: biochemical pActivity 5.5
- LCK: biochemical pActivity 6.5
- MAK: biochemical pActivity 6.05
- MAP2K1: biochemical pActivity 5.96
- MAP2K2: biochemical pActivity 6.01
- MAP2K5: biochemical pActivity 5.85
- MAP3K12: biochemical pActivity 6.17
- MAP3K13: biochemical pActivity 5.5
- MAP3K19: biochemical pActivity 7.11
- MAP3K2: biochemical pActivity 5.28
- MAP3K3: biochemical pActivity 5.23
- MAP3K4: biochemical pActivity 5.75
- MAP3K7: biochemical pActivity 5.28
- MAP4K1: biochemical pActivity 6.82
- MAP4K2: biochemical pActivity 5.44
- MAP4K3: biochemical pActivity 6.31
- MAP4K4: biochemical pActivity 6.55
- MAP4K5 (mitogen-activated protein kinase kinase kinase kinase 5): biochemical pActivity 7.1
- MAPK7: biochemical pActivity 5.77
- MARK2: biochemical pActivity 5.44
- MERTK: biochemical pActivity 5.89
- MET: inhibitor; biochemical pActivity 8.98; cellular pActivity 5.46
- MINK1: biochemical pActivity 6.6
- MST1R: biochemical pActivity 6.61
- MYLK: biochemical pActivity 5.1
- MYLK2: biochemical pActivity 6.02
- NEK2: biochemical pActivity 6.22
- NIM1K: biochemical pActivity 5.06
- NTRK1: biochemical pActivity 6.5
- NTRK2: biochemical pActivity 6.1
- NTRK3: biochemical pActivity 6.03
- NUAK1: biochemical pActivity 6.21
- NUAK2: biochemical pActivity 6.04
- PAK1 (p21 (RAC1) activated kinase 1): biochemical pActivity 5.54
- PAK3: biochemical pActivity 5.96
- PAK5: biochemical pActivity 5.58
- PDGFRA: biochemical pActivity 5.7
- PDGFRB: biochemical pActivity 5.72
- PHKG1: biochemical pActivity 5.72
- PHKG2: biochemical pActivity 5.62
- PIP4K2B (phosphatidylinositol-5-phosphate 4-kinase type 2 beta): biochemical pActivity 5.8
- PIP5K1A: biochemical pActivity 6.55
- PLK2: biochemical pActivity 5.08
- PLK4: biochemical pActivity 6.39
- PRKAA1: biochemical pActivity 6.51
- PRKAA2: biochemical pActivity 6.11
- PRP4K: biochemical pActivity 5.58
- PTK2: biochemical pActivity 5.72
- PTK2B (protein tyrosine kinase 2 beta): biochemical pActivity 6.04
- RET: biochemical pActivity 6.26
- RIOK1: biochemical pActivity 6.33
- RIOK3: biochemical pActivity 6.41
- RIPK1: biochemical pActivity 5.82
- ROCK2 (Rho associated coiled-coil containing protein kinase 2): biochemical pActivity 5.06
- ROS1: biochemical pActivity 5.52
- RPS6KA3: biochemical pActivity 5.0
- RPS6KA5: biochemical pActivity 5.96
- RPS6KA6: biochemical pActivity 5.17
- RPS6KB1: biochemical pActivity 5.39
- SIK2: biochemical pActivity 5.6
- SLK (STE20 like kinase): biochemical pActivity 6.46
- SRC (SRC proto-oncogene, non-receptor tyrosine kinase): biochemical pActivity 5.22
- SRPK1: biochemical pActivity 7.39
- SRPK2 (SRSF protein kinase 2): biochemical pActivity 6.3
- SRPK3: biochemical pActivity 5.8
- STK10: biochemical pActivity 6.54
- STK11: biochemical pActivity 5.58
- STK16 (serine/threonine kinase 16): biochemical pActivity 5.32
- STK17A: biochemical pActivity 5.4
- STK17B: biochemical pActivity 5.46
- STK26: biochemical pActivity 5.42
- STK3 (serine/threonine kinase 3): biochemical pActivity 5.72
- STK33: biochemical pActivity 6.08
- TAOK1: biochemical pActivity 6.34
- TAOK2: biochemical pActivity 5.92
- TAOK3: biochemical pActivity 7.37
- TBK1: biochemical pActivity 6.01
- TEK: biochemical pActivity 5.17
- TIE1: biochemical pActivity 5.92
- TNIK: biochemical pActivity 6.51
- TSSK1B: biochemical pActivity 5.68
- TYK2: biochemical pActivity 5.18
- TYRO3: biochemical pActivity 5.7
- ULK1 (unc-51 like autophagy activating kinase 1): biochemical pActivity 5.7
- ULK2: biochemical pActivity 5.82
- YES1 (YES proto-oncogene 1, Src family tyrosine kinase): biochemical pActivity 5.85

Compound: PHA-665752
